Therapeutic Target Database, successful target

Drugs by highest clinical status
Approved: Debrisoquin (blocker); Guanethidine (blocker)


Target: Adrenergic neuron (AD neuro)
